T-helper 2 cell differentiation
Xenopus laevis, Gene Ontology annotations

The process in which a relatively unspecialized T cell acquires specialized features of a T-helper 2 (Th2) cell. A Th2 cell is a CD4-positive, alpha-beta T cell that has the phenotype GATA-3-positive and produces interleukin-4.

Identifier: GO:0045064
Parent terms: is a alpha-beta T cell activation involved in immune response; is a T cell differentiation involved in immune response; is a T-helper cell differentiation; part of type 2 immune response
Aspect: biological process
Evidence codes: ISS sequence or structural similarity

Genes annotated directly (1):
- batf.L (basic leucine zipper transcription factor, ATF-like L homeolog): acts upstream of or within, ISS
